# mating type switching

Organism: Saccharomyces cerevisiae S288C
Source: Gene Ontology annotations
Aspect: biological process
Evidence codes: IMP mutant phenotype

The conversion of a single-cell organism from one mating type to another by the precise replacement of a DNA sequence at the expressed mating type locus with a copy of a sequence from a donor locus.

Genes annotated directly (7):
- DPB11 (protein kinase activating protein DPB11): involved in, IMP PMID:21130053
- MYO4 (myosin 4): involved in, IMP PMID:8625407
- HO (Hop): involved in, IMP PMID:6297747
- ULS1 (translocase ULS1): involved in, IMP PMID:9271422
- SHE4 (She4p): involved in, IMP PMID:8625407
- SHE3 (She3p): involved in, IMP PMID:8625407
- SHE2 (She2p): involved in, IMP PMID:8625407

Further genes annotated to more specific terms (10):
CKA1, CKA2, EXO1, FDO1, FKH1, MPH1, RAD27, SAE2, SGS1, YKU80

Identifier: GO:0007533
Parent terms: is a mating type determination; is a reproductive process in single-celled organism
Child terms with annotated genes: gene conversion at mating-type locus (5); donor selection (6)
